Organism: Homo sapiens
Source: Enrichr library huMAP
Set type: proteins that physically interact with the named protein or belong to its complex
Resource: http://proteincomplexes.org/

Genes (150):
DDX27 EEF1G MTHFD1 ZC3HAV1 RPLP2 RPL17 RPS25 CCDC137 RPL35 DKC1 SURF6 RPL34 RPL24 ZNF771 RPS8 STAU1 RPL4 RPL14 DDX56 RPS14 MYBBP1A RPS18 YTHDC2 GNL2 BRIX1
MRPS26 NAP1L1 RPS23 RPL10A RPL36 POP1 RPS15 RPS3 RPL35A MRTO4 IGF2BP1 RPS7 PES1 RPL7L1 CHLSN RPL27A NOC3L PABPC4 RPL15 RPS15A TRMT112 RPS12 RPL27 DDX31 ZNF512
RPL12 RRP8 NSA2 RPS20 RPL37A RPL18A RPL36A SND1 ZNF22 EIF2S1 FAU RRP1B REXO4 CCDC86 RSL1D1 SLC25A5 RPS4X DDX18 DDX21 GAR1 IMP3 EBNA1BP2 RPL26L1 PURA RPLP0
RPS11 MYEF2 RPL6 RPL9 RPL23A RPS9 TUFM NSD2 CEBPZ RPS3A DDX50 RPL30 RPS27A RPL7 RPL23 NOL12 RPL26 NIP7 IGF2BP3 DDX24 GTPBP4 RPF2 NOP16 LLPH RPL18
RPS26 RPL11 DHX30 KNOP1 RPS27 NOP53 RPL31 EEF1A1 FTSJ3 RPSA RRP12 RPL13 GLYR1 NKRF DDX54 GNL3 LYAR TENT4B PPAN RRP15 TTF1 HP1BP3 RSL24D1 NOP2 LIN28B
G3BP1 MRPS22 DHX57 NVL NIFK RPS29 XRN2 LARP1 PABPC1 NOP56 RBM28 HERC5 RACK1 RPL3 KRI1 STAU2 RRS1 SRP72 RPL8 RPS19 YBX1 RBM34 RPS24 RPS16 RPL21

Set: RPL13A
